# positive regulation of lipid catabolic process

Organism: Rattus norvegicus
Source: Gene Ontology annotations
Aspect: biological process
Evidence codes: IDA direct assay; IEA electronic annotation; ISO sequence orthology; ISS sequence or structural similarity

Any process that activates or increases the frequency, rate or extent of the chemical reactions and pathways resulting in the breakdown of lipids.

Genes annotated directly (7):
- Abhd5 (abhydrolase domain containing 5, lysophosphatidic acid acyltransferase): involved in, IEA; ISO
- Adipor1 (adiponectin receptor 1): involved in, IEA; ISO
- Adora1 (adenosine A1 receptor): involved in, IDA PMID:9597368
- Adrb3 (adrenoceptor beta 3): involved in, ISS; ISO
- Angptl3 (angiopoietin-like 3): involved in, IEA; ISO
- Prkce (protein kinase C, epsilon): acts upstream of or within, ISO
- Sct (secretin): involved in, ISS; IEA; ISO

Genes annotated directly: involved in, ISO (6):
- Adipoq (adiponectin, C1Q and collagen domain containing)
- Apoa2 (apolipoprotein A2)
- Apoa5 (apolipoprotein A5)
- Clstn3 (calsyntenin 3)
- Il1b (interleukin 1 beta)
- Sctr (secretin receptor)

Further genes annotated to more specific terms (25):
Abcd1 Abcd2 Akt2 Apoa4 Apoc2 Apoh Cpt1a Daglb Enpp7 ENSRNOG00000070329 Fabp1 Fgf21 Irs1 Irs2 Ldlr Mtln Obp2a Pla2g5 Pla2g6 Plin5 Pnpla2 Prkaca Prkcd Sirt1 Twist1

Identifier: GO:0050996
Synonyms: positive regulation of lipid breakdown; positive regulation of lipid catabolism; positive regulation of lipid degradation; up regulation of lipid catabolic process; up-regulation of lipid catabolic process; upregulation of lipid catabolic process
Parent terms: is a positive regulation of catabolic process; is a positive regulation of lipid metabolic process; is a regulation of lipid catabolic process
Regulates: positively regulates lipid catabolic process
Child terms with annotated genes: positive regulation of triglyceride catabolic process (11); positive regulation of fatty acid beta-oxidation (12); positive regulation of phospholipid catabolic process (5); positive regulation of glucosylceramide catabolic process (1)
